GO term: cellular response to interleukin-4
Species: Gallus gallus
Database: Gene Ontology annotations
Description: Any process that results in a change in state or activity of a cell (in terms of movement, secretion, enzyme production, gene expression, etc.) as a result of an interleukin-4 stimulus.
Identifier: GO:0071353
Synonyms: cellular response to IL-4
Parent terms: is a response to interleukin-4; is a cellular response to cytokine stimulus
Child terms with annotated genes: interleukin-4-mediated signaling pathway (4)
Aspect: biological process
Evidence codes: IEA electronic annotation

Genes annotated directly: involved in, IEA (5):
TCF7 DCSTAMP RUFY4 SHPK GATA3

Further genes annotated to more specific terms (4):
IL4R JAK1 JAK3 STAT6
